Organism: Homo sapiens
Source: Harmonizome dataset GeneSigDB Published Gene Signatures
Set type: PubMedID
Association: gene-PubMedID associations by PubMedID of publication reporting gene signature
Measurement: association by data aggregation

Genes (25):
ALPL BGLAP BMP1 BMP10 BMP15 BMP2 BMP3 BMP4 BMP5 BMP6 BMP7 BMP8A BMP8B BMPR1A BMPR1B BMPR2 BST1 BST2 IBSP MEPE OTP POSTN PRG2 SPP1 UBL7

Gene list: 20035976-Figure1D
Study: PMID:20035976
Link: http://genesigdb.org/genesigdb/signaturedetail.jsp?signatureId=20035976-Figure1D
